Organism: Saccharomyces cerevisiae S288C
Source: Alliance of Genome Resources disease annotations
Evidence codes: IEA electronic annotation

Associated genes (1):
- DPH2 (2-(3-amino-3-carboxypropyl)histidine synthase): implicated via orthology, IEA based on DPH2 (Hsa)

Disease: diphthamide deficiency syndrome 2
A diphthamide deficiency syndrome that has material basis in homozygous or compound heterozygous mutations in the DPH2 gene on chromosome 1p34.1.
Identifier: DOID:0070478
Synonyms: DEDSSH2; developmental delay with short stature, dysmorphic facial features, and sparse hair 2
Parent terms: is a diphthamide deficiency syndrome; is a Facies
